# Choroideremia

Organism: Homo sapiens
Source: Enrichr library Rare Diseases AutoRIF Gene Lists
Set type: genes associated with a disease
Resource: https://amp.pharm.mssm.edu/geneshot/

Genes (98):
ABCA4, ABCB7, ABCG1, ATP7A, ATRX, BOK, BOLL, BRWD3, CCL2, CD14, CEP290, CFP, CGA, CHM, CHML, CIC, CNGA3, CNGB3, CYP4V2, ECD, EFEMP1, EFS, EGFR, ERG, EXO1,
FOXO3, FST, GAL, GALE, HMGCR, INHA, KMO, MAGT1, MALL, MBP, MERTK, MT-ND4, MYO5A, MYO7A, NDP, NEXMIF, NIN, NMNAT1, OAT, OPN3, PAX6, PDE4B, PDE6B, PDE6C, PGD,
PGK1, POF1B, POLE, POU3F4, PRPH, PTER, RAB1A, RAB27A, RAB27B, RAB38, RAB3A, RAB3D, RAB42, RAB5A, RAB6A, REN, RHO, ROM1, RP1, RP2, RPE, RPE65, RPGR, RPS6KA6, RS1,
SAR1B, SCT, SH2B3, SIX4, SLC16A2, SPATA7, SRI, SRY, STAT3, STS, TBX22, TES, TG, THAP11, TNF, TNFSF13B, TYR, USH2A, VEGFA, XG, ZDHHC15, ZNF143, ZNF711
